motor learning
Rattus norvegicus, Gene Ontology annotations

Any process in which an organism acquires a novel neuromuscular action or movement as the result of experience.

Identifier: GO:0061743
Parent terms: is a learning
Aspect: biological process
Evidence codes: IEA electronic annotation; IMP mutant phenotype; ISO sequence orthology; ISS sequence or structural similarity

Genes annotated directly (6):
- Git1 (GIT ArfGAP 1): involved in, ISO
- Gpr88 (G-protein coupled receptor 88): involved in, ISS; ISO
- Ube3a (ubiquitin protein ligase E3A): involved in, IMP PMID:32066685
- Clstn3 (calsyntenin 3): involved in, ISO
- En1 (engrailed homeobox 1): involved in, IEA; ISO
- Dkk1 (dickkopf WNT signaling pathway inhibitor 1): involved in, ISO

Genes annotated directly: acts upstream of or within, ISO (4):
Taco1, Ccdc134, Adgrb3, C1ql1
